receptor-receptor interaction
Macaca mulatta, Gene Ontology annotations

The aggregation, arrangement and bonding together of two or more different receptor complexes that individually undergo combination with a hormone, neurotransmitter, drug or intracellular messenger to form a higher level receptor complex. The formation of the higher level complex initiates a change in cell function.

Identifier: GO:0090722
Synonyms: hetero-receptor complex formation
Parent terms: is a signaling receptor binding
Aspect: molecular function
Evidence codes: IEA electronic annotation

Genes annotated directly (3):
- FGF20 (fibroblast growth factor 20): enables, IEA
- HTR1A (5-hydroxytryptamine receptor 1A): enables, IEA
- FGFR1 (fibroblast growth factor receptor 1): enables, IEA
